# PMC4262781 F2

Organism: Homo sapiens
Source: Enrichr library PFOCR Pathways 2023
Set type: genes read from a pathway figure of a published paper
Resource: https://pfocr.wikipathways.org/

Genes (25):
APAF1 ATM ATR BAX BCL2 BID CASP3 CASP8 CASP9 CCNG1 CDK1 CDK2 CDK4 CDK6 COP1 E2F3 FAS IGFBP3 MCL1 MDM2 MET MYC PCNA PTEN TSC2

Study: PMC4262781
